# Melanoma A-375 BTO:0002806 3hrs 50cm 400to1200 Rep1

Organism: Homo sapiens
Source: Enrichr library ProteomicsDB 2020
Set type: proteins with high abundance in a cell line or tissue by mass spectrometry
Resource: https://www.proteomicsdb.org/

Genes (171):
ACY1, ADAT1, AHDC1, AKT3, ALDH1A3, AMACR, ANKRD35, ARHGAP39, BANF1, BARD1, BCL7C, BCOR, BLTP3A, BTF3L4, C1QBP, CA5B, CADM4, CAPNS1, CAPS, CASZ1, CBFA2T2, CBX8, CCT6B, CDC37, CDK16,
CDK2AP1, CHCHD4, CLMN, CMTM7, CNIH4, CNTNAP1, COL4A1, COL4A2, CRTC1, CSPP1, CUL7, DAP, DNAJC6, DPY30, EIF4EBP1, EIF5A, ELOVL1, EPC1, ERO1B, EVI5, FAAP100, FAM114A1, FBXO11, FCER1G, FKBP10,
FMNL2, FOSL1, FOXJ3, FUBP3, GEMIN7, GNAO1, GNAS, GNE, GSK3B, GSN, GTF2IRD1, H1-1, HDGF, HMGA1, HPCAL1, HSBP1, IL13RA2, INPP5F, ITGB8, KANK1, KCNN4, KDM6A, LARP6, LATS1, LMNA,
LMTK2, LOXL4, LPCAT2, LYPLA2, LYST, MAGEA4, MAGOH, MANSC1, MAVS, MED25, MOCOS, MT2A, MTAP, MYG1, NAB2, NACA, NDEL1, NES, NHSL1, NT5E, NUCKS1, OSBPL10, PAK4, PDE1C, PDLIM3,
PDLIM4, PHB1, PHC2, PHF12, PHF21A, PJA2, PLOD3, PLXNA2, POGK, POLI, PPFIBP1, PRAF2, PRKCSH, PRKD1, PTMS, PXN, PYGB, QDPR, RAB13, RELL1, REST, RGL2, RPL12, RPLP0, RPLP1,
RPLP2, RPP25, RPRD1B, S100A1, S100A13, S100B, SDF2, SEC61G, SENP6, SERBP1, SERPINA3, SH3BGRL3, SH3PXD2A, SIK2, SLC26A2, SLC4A7, SNX14, SOX10, SPATS2L, SPRY4, SREBF2, STARD13, STOML2, SVIL, SYNM,
TBL1X, TBX3, THEM4, TMEM181, TNRC18, TNRC6C, TOMM6, TOMM7, TOR1AIP2, TPCN1, TRERF1, TSEN15, TSPAN13, TTC21B, UBE2N, USP40, WNK4, YIF1B, ZBTB2, ZNF316, ZNF384
